GO0030914 staga complex
Homo sapiens, miEAA, miRWalk GO mature

microRNAs (38):
- hsa-let-7a-5p
- hsa-let-7c-5p
- hsa-let-7e-5p
- hsa-miR-1-3p
- hsa-miR-106b-5p
- hsa-miR-1229-3p
- hsa-miR-124-3p
- hsa-miR-128-3p
- hsa-miR-1301-3p
- hsa-miR-155-5p
- hsa-miR-15b-5p
- hsa-miR-17-5p
- hsa-miR-181a-5p
- hsa-miR-181b-5p
- hsa-miR-183-5p
- hsa-miR-185-5p
- hsa-miR-186-5p
- hsa-miR-18a-5p
- hsa-miR-193b-3p
- hsa-miR-23a-3p
- hsa-miR-23b-3p
- hsa-miR-25-3p
- hsa-miR-26b-5p
- hsa-miR-30a-5p
- hsa-miR-31-5p
- hsa-miR-32-5p
- hsa-miR-330-3p
- hsa-miR-331-3p
- hsa-miR-335-5p
- hsa-miR-491-5p
- hsa-miR-615-3p
- hsa-miR-760
- hsa-miR-877-3p
- hsa-miR-9-5p
- hsa-miR-92a-3p
- hsa-miR-92b-3p
- hsa-miR-93-5p
- hsa-miR-98-5p
